Disease: progressive familial intrahepatic cholestasis 5
Species: Homo sapiens
Database: Rat Genome Database disease ontology annotations
Description: A progressive familial intrahepatic cholestasis characterized by autosomal recessive inheritance of intralobular cholestasis with onset in the neonatal period that has material basis in mutation in the NR1H4 gene on chromosome 12q.
Identifier: DOID:0070225
Synonyms: NR1H4 deficiency; NR1H4-RELATED CONDITION; PFIC5
Parent terms: is a autosomal recessive disease; is a progressive familial intrahepatic cholestasis
Evidence codes: IAGP association of genotype and phenotype

Genes annotated directly (1):
- NR1H4 (nuclear receptor subfamily 1 group H member 4): IAGP from ClinVar; IAGP from OMIM; IAGP from ClinVar PMID:11030617; 3 more
